Organism: Rattus norvegicus
Source: Rat Genome Database disease ontology annotations
Evidence codes: ISO sequence orthology

Genes annotated directly (1):
- Apoa4 (apolipoprotein A4): ISO from OMIM; ISO from ClinVar PMID:25741868

Disease: autosomal dominant tubulointerstitial kidney disease 6
An autosomal dominant tubulointerstitial kidney disease characterized by the onset of slowly progressive chronic renal failure beginning in mid-to-late adulthood that has material basis in heterozygous mutation in the APOA4 gene on chromosome 11q23.
Identifier: DOID:0061121
Synonyms: ADTKD6; APOA4-related disorder
Parent terms: is a autosomal dominant tubulointerstitial kidney disease
